M.vlpaapa
Caenorhabditis elegans, WormBase anatomy annotations

Post-embryonic cell of pedigree M.vlpaapa, in hermaphrodite.

Identifier: WBbt:0008485
Parent terms: is a post-embryonic cell
Child terms with annotated genes: M.vlpaapa nucleus (1)

Genes expressed here (1):
- lin-12 (lin-12/Notch intracellular domain): WBPaper00044842

Further genes annotated to more specific terms (1):
sem-2
